SRCAP (Snf2 related CREBBP activator protein)
Homo sapiens, ChEA3 tissue library, osteoblast

Content: genes co-expressed with the factor in samples of this tissue

Co-expressed genes (300):
KMT2D, TRRAP, EP400, POM121, PRRC2B, SETD1B, HCFC1, CREBBP, DENND4B, SCAF4, PRR12, PCNX3, POM121C, SETD1A, KDM2A, TMEM94, SAFB, HNRNPUL2-BSCL2, ZC3H7B, PPP1R9B, MLLT1, PRRC2A, KMT2B, ATN1, CHERP,
RERE, SELENON, ARID1A, GPATCH8, BCL9L, DGCR2, RANBP10, PPIL2, ATP13A1, NFIC, MARK2, POLR2A, UBAP2L, CIC, ZC3H4, PHF2, CNOT12, UPF1, KIF7, DNAJC14, SEC16A, ERBB2, ZNF384, REPIN1, BRD4,
SRRM2, GLYR1, ZNF142, ZDHHC8, MIDN, FBRS, BRD2, SIN3B, IKZF4, GGA3, NCOA6, RTL10, BAZ2A, TNPO2, FHIP2B, WIZ, RAI1, ATXN7L2, SMG6, ZC3H3, CRAMP1, ZBTB4, MAU2, IRS1, MGRN1,
GTF2IRD1, FGD1, ZNF618, BRD1, MLLT6, SAMD4B, NUP214, MCM3AP, MAML1, LARP1, TRPV4, ZFP41, SPEN, SVIL2P, SYVN1, CACTIN, FBXO31, EXTL3, TBKBP1, RP11-274B21.3, NLGN2, TESK1, CSNK1E, ACIN1, GPR153,
CARM1, R3HDM2, SAFB2, AMPD2, LRRC75B, EP300, TAOK2, NUMA1, TNRC18, RUSF1, TAF6, OR13C2, MADD, FAM86HP, GTF3C1, FRS3, CD248, YTHDF1, RIN3, PHF12, WFS1, TAF1C, BIN3, UNC119B, SGSH,
TNFAIP3, PTPN23, POR, RAPGEF1, SRRM1, TAF4, BICRA, PRRC2C, TNRC6A, DHX38, LZTS2, ZSWIM8, FKBP15, ENGASE, ZNF703, SUFU, WDR6, XPO6, SRC, CRTC1, SLC16A5, ADD1, TRERF1, TM9SF4, PRIMA1,
VASN, CTDSP2, SLC9A1, MATN2, CTSA, ECE1, CLIP3, ENTREP3, RP11-231C18.3, SLC41A1, ZNF777, OSBPL5, C19orf44, FBRSL1, ADAMTS1, AKAP17A, SLC9A8, CLDN11, CPSF1, VPS39, ZMYM3, GPRC5B, SRSF4, SETD5, MGAT1,
MORC2, PPRC1, BRPF3, ACVR1B, SLCO3A1, UBE2O, GFOD3P, RPRD2, TBC1D13, ABL1, SHOX2, ANKS1A, AL078584.1, DHX34, TNFAIP2, GIGYF1, CLDN15, LSM14B, RAB11FIP3, ADAR, FAM193A, PRICKLE3, OSR1, MOB3C, CORO6,
GGTLC2, SUPT6H, USP36, WDTC1, ABCF3, MINK1, TMEM184B, GPSM1, MON1B, HOXC13, ADCY3, AP3D1, PRPF40B, GSTM5, MARVELD1, PBX2, BRD3, HIRA, AGAP5, PTCH1, GRN, AGPAT3, LDB1, NAXD, AC093838.4,
STK36, SLC7A6OS, GDPD5, ZNF512B, IRX2-DT, ELL, PIP5K1C, DVL3, MED15, SLC35E2B, CEP170B, TSHZ1, FTH1P3, KCNS3, SART3, ANKFY1, ZFP36, RP11-274B21.2, ZC3H18, FAM20C, ANKRD11, PHF8, CITED2, TUB, VAV2,
SYNGAP1, FKRP, ZFP36L1, CDC42EP4, EPN2, ZBTB45, NDN, CCDC74B, SMG7, IGFBP4, TTC31, RARG, NUCB1, AHDC1, CPSF7, GAK, PHKA2, CAPN15, WDR91, SERINC2, MTSS2, PTPRU, HOXD13, CSNK1D, CYB5R3,
GRAMD4, LRRC14, ZBTB7A, PLAGL2, SYPL2, BMP4, RXRA, RNF26, TOB2, MAVS, AKT2, EHD3, TMEM140, AGAP3, SCAMP2, CBX7, MVB12B, EIF4G1, KLHL17, SLC61A1, BCORL1, KCNIP2, PCTP, PHRF1, HDAC7
